Organism: Mus musculus
Source: Mouse Genome Informatics, Mammalian Phenotype annotations of single-gene genotypes

Genes whose perturbation gives this phenotype (16):
- Fendrr (Foxf1 adjacent non-coding developmental regulatory RNA): Fendrr<tm1Bgh>/Fendrr<tm2Bgh> PMID:23369715
- Furin (furin, paired basic amino acid cleaving enzyme): Furin<tm1Ajmr>/Furin<tm1Ajmr> PMID:9811571
- Gpc3 (glypican 3): Gpc3<tm1Snd>/Y PMID:10964473; Gpc3<tm1Snd>/Gpc3<+> PMID:10964473; Gpc3<Gt(Ex136)Byg>/Y PMID:10964473; 1 more
- Hic1 (hypermethylated in cancer 1): Hic1<tm1Sbb>/Hic1<tm1Sbb> PMID:10655551
- Hoxb4 (homeobox B4): Hoxb4<tm1Nrm>/Hoxb4<tm1Nrm> PMID:11518511; Hoxb4<tm2Nrm>/Hoxb4<tm2Nrm> PMID:11518511
- Mab21l2 (mab-21-like 2): Mab21l2<tm1Nao>/Mab21l2<tm1Nao> PMID:15385160
- Nr6a1 (nuclear receptor subfamily 6, group A, member 1): Nr6a1<tm1Coo>/Nr6a1<tm1Coo> PMID:11134352
- Pitx2 (paired-like homeodomain transcription factor 2): Pitx2<tm2Sac>/Pitx2<tm2Sac> PMID:10498698; Pitx2<tm1Kki>/Pitx2<tm1Kki> PMID:10572050; Pitx2<tm1Rsd>/Pitx2<tm1Rsd> PMID:10499586
- Porcn (porcupine O-acyltransferase): Porcn<Gt(CSD256)Byg>/Y PMID:22412863
- Smad1 (SMAD family member 1): Smad1<tm1Rob>/Smad1<tm1Rob> PMID:11566864
- Smad5 (SMAD family member 5): Smad5<tm1Zuk>/Smad5<tm1Zuk> PMID:10079226
- Srd5a3 (steroid 5 alpha-reductase 3): Srd5a3<Gt(OST436695)Lex>/Srd5a3<Gt(OST436695)Lex> PMID:20637498
- Tfap2a (transcription factor AP-2, alpha): Tfap2a<tm1Jae>/Tfap2a<tm1Jae> PMID:8622765; Tfap2a<tm1Hsv>/Tfap2a<tm1Hsv> PMID:11744375; Tfap2a<tm1.1Hsv>/Tfap2a<tm1.1Hsv> PMID:11744375
- Trp63 (transformation related protein 63): Trp63<tm1Fmc>/Trp63<tm1Fmc> PMID:12368184
- Vangl2 (VANGL planar cell polarity 2): Vangl2<Lp>/Vangl2<Lp>
- Yap1 (yes-associated protein 1): Yap1<tm1Smil>/Yap1<tm1Smil> PMID:16354681

Further genes annotated to more specific terms (5):
Aldh1a2, Bmp4, Calr, Flrt3, Myh10

Phenotype: abnormal ventral body wall morphology
any structural anomaly of the anterior portion of a human body or the lower surface of an animal body comprised of ectoderm and mesoderm layers that encloses the body cavity
Identifier: MP:0003384
Synonyms: ventral body wall defects
Parent terms: is a abnormal body wall morphology
Child terms with annotated genes: failure of ventral body wall closure (5)
